# eukaryotic translation initiation factor 2 complex (GO:0005850)

Organism: Mus musculus
Source: miEAA, GO Annotations indirect mature

microRNAs (28):
mmu-miR-1187, mmu-miR-1839-5p, mmu-miR-196a-5p, mmu-miR-196b-5p, mmu-miR-26a-5p, mmu-miR-297a-5p, mmu-miR-297b-5p, mmu-miR-297c-5p, mmu-miR-329-3p, mmu-miR-331-5p, mmu-miR-344d-3p, mmu-miR-344e-3p, mmu-miR-362-3p, mmu-miR-362-5p, mmu-miR-363-5p, mmu-miR-410-3p, mmu-miR-466a-5p, mmu-miR-466e-5p, mmu-miR-466f-3p, mmu-miR-466i-3p, mmu-miR-466m-3p, mmu-miR-466o-3p, mmu-miR-466p-5p, mmu-miR-467f, mmu-miR-5101,
mmu-miR-669b-5p, mmu-miR-669f-3p, mmu-miR-709
